organelle
Homo sapiens, Harmonizome dataset GeneRIF Biological Term Annotations

Organized structure of distinctive morphology and function. Includes the nucleus, mitochondria, plastids, vacuoles, vesicles, ribosomes and the cytoskeleton, and prokaryotic structures such as anammoxosomes and pirellulosomes. Excludes the plasma membrane. (Gene Ontology, GO_0043226)

Set type: biological term
Association: gene-biological term associations from literature-supported statements describing functions of genes
Measurement: association by literature curation

Genes (51):
- MYO1B (myosin IB)
- SUMO1 (small ubiquitin like modifier 1)
- VMP1 (vacuole membrane protein 1)
- ARRB2 (arrestin beta 2)
- APP (amyloid beta precursor protein)
- SNCA (synuclein alpha)
- MYH9 (myosin heavy chain 9)
- PXN (paxillin)
- TLR3 (toll like receptor 3)
- MFN2 (mitofusin 2)
- VASP (vasodilator stimulated phosphoprotein)
- OCRL (OCRL inositol polyphosphate-5-phosphatase)
- AKAP1 (A-kinase anchoring protein 1)
- GRM5 (glutamate metabotropic receptor 5)
- DDHD2 (DDHD domain containing 2)
- TRAK2 (trafficking kinesin protein 2)
- VWF (von Willebrand factor)
- FIS1 (fission, mitochondrial 1)
- TSC1 (TSC complex subunit 1)
- MYO6 (myosin VI)
- MAPT (microtubule associated protein tau)
- IDE (insulin degrading enzyme)
- MCL1 (MCL1 apoptosis regulator, BCL2 family member)
- SOD2 (superoxide dismutase 2)
- HDAC6 (histone deacetylase 6)
- SOD1 (superoxide dismutase 1)
- PINK1 (PTEN induced kinase 1)
- BAX (BCL2 associated X, apoptosis regulator)
- NUDT12 (nudix hydrolase 12)
- GMIP (GEM interacting protein)
- LRRK2 (leucine rich repeat kinase 2)
- PML (PML nuclear body scaffold)
- SYTL1 (synaptotagmin like 1)
- CFTR (CF transmembrane conductance regulator)
- TST (thiosulfate sulfurtransferase)
- YIPF5 (Yip1 domain family member 5)
- ATG14 (autophagy related 14)
- ARR3 (arrestin 3)
- PI4K2A (phosphatidylinositol 4-kinase type 2 alpha)
- RAB30 (RAB30, member RAS oncogene family)
- PLAAT4 (phospholipase A and acyltransferase 4)
- DNM2 (dynamin 2)
- USP8 (ubiquitin specific peptidase 8)
- SREBF1 (sterol regulatory element binding transcription factor 1)
- NEAT1 (nuclear paraspeckle assembly transcript 1)
- LDLR (low density lipoprotein receptor)
- DNM1L (dynamin 1L)
- HSPA4 (heat shock protein family A (Hsp70) member 4)
- PEX5 (peroxisomal biogenesis factor 5)
- TRAK1 (trafficking kinesin protein 1)
- ATF3 (activating transcription factor 3)
